Organism: Homo sapiens
Source: miEAA, miRTarBase mature

microRNAs (3):
- hsa-miR-222-3p
- hsa-miR-615-3p
- hsa-miR-16-5p

microRNA set: SART1
